Organism: Sus scrofa
Source: Gene Ontology annotations
Aspect: biological process
Evidence codes: IBA biological aspect of ancestor; IEA electronic annotation

Genes annotated directly (5):
- RAB11A (RAB11A, member RAS oncogene family): involved in, IBA
- NSG1 (neuronal vesicle trafficking associated 1): involved in, IEA
- SCRIB (scribble planar cell polarity protein): involved in, IBA
- GRIP2 (glutamate receptor interacting protein 2): involved in, IBA; IEA
- ERBIN (erbb2 interacting protein): involved in, IBA

GO term: neurotransmitter receptor transport, endosome to postsynaptic membrane
The directed movement of neurotransmitter receptor from the postsynaptic endosome to the postsynaptic membrane in transport vesicles.
Identifier: GO:0098887
Parent terms: is a neurotransmitter receptor transport to postsynaptic membrane; is a neurotransmitter receptor transport, endosome to plasma membrane
